microRNA set: CAGUCUC
Species: Rattus norvegicus
Database: miEAA, miRBase Seed family mature

microRNAs (1):
rno-miR-452-3p
